# inositol metabolic process

Organism: Xenopus tropicalis
Source: Gene Ontology annotations
Aspect: biological process
Evidence codes: IBA biological aspect of ancestor

The chemical reactions and pathways involving inositol, 1,2,3,4,5,6-cyclohexanehexol, a growth factor for animals and microorganisms.

Genes annotated directly (1):
- impa1 (inositol(myo)-1(or 4)-monophosphatase 1): involved in, IBA

Further genes annotated to more specific terms (4):
- bpnt2 (3'(2'), 5'-bisphosphate nucleotidase 2)
- impa2 (inositol(myo)-1(or 4)-monophosphatase 2)
- isyna1 (inositol-3-phosphate synthase 1)
- miox (myo-inositol oxygenase)

Identifier: GO:0006020
Synonyms: inositol metabolism; vitamin Bh metabolic process; vitamin Bh metabolism
Parent terms: is a polyol metabolic process
Child terms with annotated genes: inositol biosynthetic process (4); inositol catabolic process (1)
